Organism: Homo sapiens
Source: Harmonizome dataset COSMIC Cell Line Gene Mutation Profiles
Set type: cell line
Association: gene-cell line associations by mutation of gene in cell line
Measurement: gene mutation by data aggregation

Genes (199):
ABCA10, ABCC10, ABHD16A, ACIN1, ACP4, ADCYAP1R1, AFAP1L2, AFDN, AHDC1, AK9, AKAP3, ANKS1A, ANKS1B, ARMC9, ARSI, BARD1, CAMSAP1, CAT, CCDC124, CCDC150, CCDC22, CDC42BPA, CDKN2A, CELSR2, CEMIP2,
CHMP4C, CHRNA3, CLCNKB, CLDN20, CLIP1, CLNK, CNTNAP3, CPT2, CSKMT, CSMD1, CSRNP3, CUX1, CYP2A6, CYP2A7, CYP2D6, CYP2J2, DCC, DCPS, DENND6B, DGKB, DHCR7, DHX16, DNMT3B, DOCK3, DTX2,
DUOX2, DUSP13B, ECD, EIF3D, ELMO1, ESPL1, ESYT1, EWSR1, FAM86B2, FARP1, FBP2, FBXW9, FER1L6, FMOD, FNDC8, FOXP1, FXR1, GALNS, GALNT11, GGN, GLIS1, GOLGA5, GOLM1, GPR84, GREM2,
GRID1, GSTM2, GTSE1, GXYLT1, HRNR, IL16, INTS1, JPT2, KIAA1671, KLHL25, KLK6, KMT2C, KRABD3, KRCC1, KRT24, LDLRAD3, LMTK2, LOXL4, LRRC43, LRRK1, MC1R, MCM8, MLKL, MNS1, MOCS2,
MSC, MTCL2, MTRF1, MTX3, MUC16, MUC19, MUC4, MXRA5, MYO18B, MYO7A, NBEAL2, NCOA7, NOS1, NOX5, NRAS, NRP2, NUP188, NUP62, OPRK1, OR10J1, OR1F1, OR1N2, OR2C3, OR4C3, ORC1,
PCDHA8, PCDHB10, PCDHB8, PCMTD1, PKN1, PLCD4, PLEKHH3, PMPCA, POM121, PPP1R21, PPP2R3A, PRDM15, PRDM16, PROS1, PRPF19, PRRX2, PSMD8, PTPN5, PTPRK, PWWP3B, RAD54B, RANBP3, RASAL2, RASSF2, RELA,
RUSC2, SEPTIN12, SH3BP1, SHISA5, SLC19A1, SLC22A15, SLC29A4, SLC5A2, SLC5A4, SLC7A14, SLC9B2, SLF1, SREBF2, SSUH2, TAAR5, TAS2R20, TEN1, TFAP4, TGFBI, TLL2, TMEM130, TMEM176A, TMPRSS5, TOR1AIP2, TPRA1,
TRIM11, TSSK3, TTC38, TTC39B, TUBA1B, TUBAL3, TUT1, UBE3A, UCKL1, UNC5C, USP29, VPS13C, VTN, WDSUB1, XIRP1, ZC3HAV1, ZCCHC2, ZIC4, ZIM3, ZNF335, ZNF484, ZNF609, ZNF680, ZNF778

Set: HL-60
Human acute myeloid leukemia established from the peripheral blood of a 35-year-old woman with acute myeloid leukemia (AML FAB M2) in 1976. (BRENDA Tissue and Enzyme Source Ontology, BTO_0000738)
